# CYB

Organism: Homo sapiens
Source: DSigDB
Evidence: text mining of abstracts

Genes named with it (3):
- ATP8A2 (ATPase phospholipid transporting 8A2): PMID 19921262, 23463776, 21545683, 20648755, 23170061
- MT-CYB (mitochondrially encoded cytochrome b): PMID 22119789, 24841564, 23428397, 19892700, 23379481, 21866942
- NDUFA5 (NADH:ubiquinone oxidoreductase subunit A5): PMID 19921262, 23463776, 23379481, 21545683, 21029045, 23170061
